DGIdb Drug Targets 2024
Organism: Homo sapiens
Source: Enrichr
Each entry lists protein targets of a drug or compound.

ENOXIMONE: ATAD5, PDE3B, EHMT2, PDE3A, DRD1
EPTIFIBATIDE: FGB, FGG, ITGA2B, ITGB3, FGA
ERDAFITINIB: PIK3CA, FGFR1, PTEN, FGFR3, FGFR2
ESTRONE: AR, STS, AKR1C1, MYC, ESR1, TARDBP, PIK3CG
FENOLDOPAM: CBX1, EHMT2, RECQL, DRD1, ADRA2C, ADRA2B, DRD5, ADRA2A
FLOXURIDINE: ABCC5, IDH1, CYP2D6, CYP1A2, CYP3A4, ENO2, CYP2C19, TYMS
FLUNARIZINE: HRH1, GMNN, ATAD5, EHMT2, CACNA1G, CACNA1I, CACNA1H, CALM1
FLUNISOLIDE: AR, CYP2C9, CYP2D6, CYP1A2, PLA2G4A, CYP3A4, CYP2C19, NR3C1
FLUPHENAZINE: CYP2D6, CBX1, CYP1A2, EHMT2, DRD1, DRD2, TP53
FLUVOXAMINE: ABCB1, CYP2C9, CYP1A2, CYP3A4, HTR1A, FGF2, MDGA2, SLC6A4
GALLAMINE TRIETHIODIDE: CHRNA2, CHRND, KDM4A, CHRNE, CHRNG, EHMT2, CHRNB1
GANETESPIB: HSP90AA1, HSP90AA2P, HSP90AB1, MYC, UGT1A, ALK
GEMFIBROZIL: SLCO1B1, CYP2C9, IL6, JUN, PPARA, LEP, LDLR
GEMTUZUMAB OZOGAMICIN: SLCO1B1, SULT2B1, CHEK1, ADH1A, CD33, PML, SLC22A12
GLIMEPIRIDE: KCNJ11, ABCC8, IRS1, TNF, KCNJ1
GLUCAGON: ACLY, CORT, APOA1, BDNF, GCGR, GPT, LDLR, PIK3CG
IMATINIB MESYLATE: BCR, IDH1, RAD52, KIT, PDGFB, ABL1, ABCG2
INFIGRATINIB: NRAS, KIT, PIK3CA, FGFR1, FGFR4, FGFR3, FGFR2
IPATASERTIB: FLT3, PIK3CA, AKT3, AKT1, AKT2, PTEN, FGFR3
IPH 2101: KIR2DS1, KIR2DS2, KIR2DL1, KIR2DL2, KIR2DL3
IPRATROPIUM: CHRM1, CYP2C9, CHRM2, CYP2D6, CYP3A4
ISOSORBIDE DINITRATE: GUCY1A2, GUCY1A1, GUCY1B1, NPR1, PRL
ISRADIPINE: CACNA2D1, CACNA1C, CACNA1S, CACNA1D, CYP3A4, CACNA1F
ISTAROXIME: FXYD2, ATP1A4, ATP1A3, ATP2A2, ATP1A2, ATP1B3, ATP1A1, ATP1B1
IUPHAR.LIGAND:1052: ADH4, ATP5ME, ATRX, TNFRSF17, TRPM8, ABCD2
IUPHAR.LIGAND:14: A12M4, PZP2P, HTR2C, A1BG, A2M, A12M3, A12M2, A12M1
IUPHAR.LIGAND:2644: BCKDHB, BCHE, BCHEL1, NR2E1, NR2C2, BCL2L2
IUPHAR.LIGAND:50: CD8B, PZP2P, A1BG, A12M3, ABCD1, A12M2, A12M1
IUPHAR.LIGAND:91: ABR, A12M4, A1BG, A12M3, ABO, ACAA1
LAROPIPRANT: PTGFR, PTGDR2, TBXA2R, PTGER2, PTGIR, HMGCR, PTGDR
LENALIDOMIDE: CUL4A, CRBN, TNFSF11, VEGFC, TNF, RBX1, VEGFA, VEGFB
LEUPROLIDE: AR, CYP2C9, CYP1A2, GNRHR, CYP3A4, CYP2C19
LEVOSIMENDAN: KCNJ11, TNNC1, TNNT2, PDE3B, PDE3A, TNNI3
LIOTHYRONINE: CYP2C9, THRB, THRA, CYP2D6, CYP1A2, CYP3A4, CYP2C19
LOXAPINE: HTR2C, DRD1, HTR2A, DRD2, DRD3, DRD4
LUCITANIB: FLT1, FLT4, PIK3CA, FGFR1, KDR, FGF3, FGF4, FGFR2
LUSUTROMBOPAG: PROC, SERPINC1, PROS1, F2, F5
LY2835219: CCND3, CCND2, CDK6, CCND1, CDK4
MARIMASTAT: MMP7, ADAM17, MMP1, MMP2, MMP3, ADAM10, MMP9
MEGESTROL ACETATE: AR, ABCB1, IL15, KLK3, PGR, NFE2L2, NPSR1
